microRNA set: protein localization to pericentriolar material (GO:1905793)
Species: Mus musculus
Database: miEAA, GO Annotations indirect mature

microRNAs (10):
- mmu-miR-17-5p
- mmu-miR-183-5p
- mmu-miR-223-3p
- mmu-miR-26a-5p
- mmu-miR-301b-3p
- mmu-miR-3065-5p
- mmu-miR-324-3p
- mmu-miR-329-3p
- mmu-miR-362-3p
- mmu-miR-463-3p
